# Infertility

Organism: Homo sapiens
Source: miEAA, HMDD precursor

microRNAs (12):
- hsa-let-7b
- hsa-mir-122
- hsa-mir-133b
- hsa-mir-17
- hsa-mir-18a
- hsa-mir-19a
- hsa-mir-19b-1
- hsa-mir-20a
- hsa-mir-34c
- hsa-mir-449a
- hsa-mir-543
- hsa-mir-92a-1
